# histone H3S10 kinase activity

Organism: Xenopus tropicalis
Source: Gene Ontology annotations
Aspect: molecular function
Evidence codes: ISS sequence or structural similarity

Catalysis of the reaction: histone H3-serine (position 10) + ATP = histone H3-phosphoserine (position 10) + ADP. This reaction is the addition of a phosphate group to the serine residue at position 10 of histone H3.

Genes annotated directly (1):
- aurkb (aurora kinase B): enables, ISS

Identifier: GO:0035175
Synonyms: histone kinase activity (H3-S10 specific); histone serine kinase activity (H3-S10 specific); histone-serine kinase activity (H3-S10 specific)
Parent terms: is a protein serine/threonine kinase activity; is a histone H3 kinase activity
